# negative regulation of meiotic cell cycle

Organism: Homo sapiens
Source: miEAA, miRPathDB GO Biological process mature

microRNAs (2):
- hsa-miR-203a-3p
- hsa-miR-192-5p
